Organism: Homo sapiens
Source: ChEA3 tissue library, osteoblast
Content: genes co-expressed with the factor in samples of this tissue

Co-expressed genes (300):
MYL5, PABPC1L, NDST2, BTBD19, DYNLT4, FADS3, ACCS, RP13-104F24.3, GARIN1A, EME2, LAT, ACAD8, HOOK2, SLC2A11, ALS2CL, RP13-104F24.1, TMEM234, CCDC154, FAM157A, HCN3, RP11-34P13.15, GBA1LP, EP400P1, MAST2, NPIPA1,
RP11-34P13.16, HPX, SIRT7, GOLGA8B, PLXNA3, RP11-1212A22.4, MZF1, EGR2, ACAD11, RP11-206L10.2, FAM156A, MAPK8IP3, ECHDC2, ZNF117, PRCD, RP4-800G7.2, SETD4, FAM231D, AGAP6, IL34, KHDC4, RP11-927P21.5, FAM219B, CH17-5A7.1, ZNF365,
LCAT, KLC1, NSUN5P1, AP1G2, NRBP2, TMEM150A, TNFSF18, LCNL1, DENND6B, GLB1L2, LENG8, AC255093.2, FCHSD1, CALML6, IQSEC2, SMG1P7, CTLA4, GTPBP2, TTC21A, MED15P6, CYP4F35P, TNK2, CCN6, ZSCAN18, SPP1,
SLC26A10P, FLYWCH1, MT-ND6, PLXNB3, PLK3, CDC42SE1, C5AR1, C3orf80, GABBR1, LLNLF-173C4.1, CCDC158, OGT, ATP6V0A1, HLA-DRB5, NBR2, C9orf50, PLA2G5, MICALL2, AL589743.1, EXTL1, IDUA, DUXAP8, CTAGE4, P2RX1, ZNF692,
IFT27, NBEAP3, SLC12A4, RBM22P3, CTSZ, QRICH2, PILRB, MXRA5Y, AC145212.1, S100A1, TREH, RHBDF1, CLBA1, RP11-309L24.4, APOL1, HLA-DRB1, MEGF6, SLC49A3, PPIP5K1, SPPL2B, AC009060.2, TRIM54, GLI4, TRPM4, IFITM10,
MAN1B1, HLA-DRB8, HLA-DRB7, ZNF83, LIME1, IBSP, ANKRD30BP1, HERC2P9, CTD-2287O16.1, ZNF415, ZFYVE28, ADAMTS7P3, AC114755.4, KLKB1, CSAD, SLC22A14, RHBDL1, ULK3, CCNL2, CHPF, CCDC9B, ZNF320, CST6, ITIH4, SYT12,
SYNE4, THTPA, ILDR2, PRSS53, ARHGAP27, RNF215, KCNS1, IL18BP, SLC22A15, NF1P4, RPSAP11, SPTBN5, INHA, GCNA, DCDC2, SLC25A37, TTLL3, INA, ZNF419, GTF2IP20, MED15P7, MAST3, SCAND2P, TRIM66, ZNF767P,
CD74, PLPP5, SUPT7L, ARVCF, ZFAND5, ZNF432, RP11-295K3.1, WSB1, NPDC1, AQP1, MMP11, DUXAP9, HHIPL1, PKD1P1, NRBF2, ZNF211, FHIP1B, RPS23P8, AF011889.5, TUBG2, BMP8A, RP11-419C5.2, RP11-757O6.6, NPIPP1, TMEM175,
CTD-2331H12.5, GS1-393G12.13, SPATA9, CH507-42P11.8, BACE2, SRSF5, KRABD4, CPNE7, RP11-803A13.1, AHSA2P, RP11-536C10.19, TMEM255B, GOLGA8N, ZNF251, COL15A1, WASH5P, FERD3L, UBE2G2, HLA-DPA1, SNX18P26, KRTAP5-9, TRIM39, TBC1D3B, RBPJP7, ZBTB48,
TBC1D3L, CLK2, ADAMTS7, EZH1, SIL1, VARS2, ZMIZ2, MTRNR2L4, SH3TC1, ZGLP1, FRG1GP, RP11-536C10.10, MT-ND5, GGCX, TMPRSS9, RHOT1P1, ZNF133, ARHGAP9, PKD1P6, TMEM63B, P2RX6, MAN2C1, RP11-949J7.8, AC024560.3, ZNF274,
MCOLN3, ABCA4, RABL2B, UPP1, SLC46A3, DGKQ, SPRR2D, CTD-2350C19.5, USP32P3, EFHD1, MRNIP, TMEM178A, ERV3-1, AP000347.2, GAS6, RSRP1, DRC11, ZNF224, ZNF577, ZNF528, INTS3, CRYBB3, AP000859.4, CLTCL1, ORMDL1,
ENPP5, ASIC3, FLCN, RP1-200G19.1, RRN3P1, SETD6, PLEKHH2, ANKZF1, AOPEP, MYO1D, IL16, CCDC17, STARD5, MED15P1, CDK3, NPAS1, ZNF875, MTRNR2L2, SPATA20, CALCOCO1, AC138969.4, HERC2P2, GSAP, CYCSP27, RBPJP5

Transcription factor: ZNF600 (zinc finger protein 600)
